# Rosacea

Organism: Homo sapiens
Source: DisGeNET, all sources
Class: Disease or Syndrome

Score below 0.1, mostly text-mined (41):
CAMP HLA-DRA IL17A BTNL2 TRPV4 CALR CASP1 CD79A CDX2 CEACAM5 CEACAM3 CEACAM7 CRP CYP19A1 DIO2 ESR1 FGF2 GSTM1 GSTT1 HLA-DMA HLA-DQA1 HLA-DQB1 HLA-DRB1 NHS OCA2
PSG2 TRIM21 TNF VCAM1 VDR VEGFA TRPV1 KLK5 ADAMDEC1 IL33 NLRP3 MRGPRX2 TRPV3 PPR1 LOC102723407 LOC102724971

UMLS: C0035854
